FLUPAROXAN
Homo sapiens, Probes & Drugs

Targets (15):
- ADRA1A (adrenoceptor alpha 1A): biochemical pActivity 6.3
- ADRA1B (adrenoceptor alpha 1B): biochemical pActivity 6.0
- ADRA1D (adrenoceptor alpha 1D): biochemical pActivity 6.9
- ADRA2A (adrenoceptor alpha 2A): biochemical pActivity 8.15
- ADRA2B (adrenoceptor alpha 2B): biochemical pActivity 8.9
- ADRA2C (adrenoceptor alpha 2C): biochemical pActivity 8.8
- DRD2 (dopamine receptor D2): biochemical pActivity 6.0
- DRD3 (dopamine receptor D3): biochemical pActivity 6.0
- HTR1A (5-hydroxytryptamine receptor 1A): biochemical pActivity 6.8
- HTR1B (5-hydroxytryptamine receptor 1B): biochemical pActivity 6.0
- HTR1D (5-hydroxytryptamine receptor 1D): biochemical pActivity 6.0
- HTR2A (5-hydroxytryptamine receptor 2A): biochemical pActivity 6.0
- HTR2C (5-hydroxytryptamine receptor 2C): biochemical pActivity 6.0
- SLC6A3 (solute carrier family 6 member 3): biochemical pActivity 6.0
- SLC6A4 (solute carrier family 6 member 4): biochemical pActivity 6.0
